Organism: Homo sapiens
Source: Enrichr library GeDiPNet 2023
Set type: genes associated with a disease
Resource: http://gedipnet.bicnirrh.res.in/

Genes (13):
- ACOX2 (acyl-CoA oxidase 2)
- ATP13A2 (ATPase cation transporting 13A2)
- CCDC88C (coiled-coil and HOOK domain protein 88C)
- DCC (DCC netrin 1 receptor)
- DCTN1 (dynactin subunit 1)
- GBA1 (glucosylceramidase beta 1)
- MAPT (microtubule associated protein tau)
- NPC1 (NPC intracellular cholesterol transporter 1)
- NPC2 (NPC intracellular cholesterol transporter 2)
- POLR3A (RNA polymerase III subunit A)
- ROBO3 (roundabout guidance receptor 3)
- SQSTM1 (sequestosome 1)
- XPA (XPA, DNA damage recognition and repair factor)

Gene set: Supranuclear Gaze Palsy
